Organism: Homo sapiens
Source: Gene Ontology annotations
Aspect: molecular function
Evidence codes: EXP inferred from experiment; IDA direct assay; IEA electronic annotation

Genes annotated directly (3):
- AKR1C1 (aldo-keto reductase family 1 member C1): enables, IDA PMID:8486699; EXP PMID:8573067; IEA
- AKR1C2 (aldo-keto reductase family 1 member C2): enables, IDA PMID:8573067; IEA
- DHDH (dihydrodiol dehydrogenase): enables, IEA

GO term: trans-1,2-dihydrobenzene-1,2-diol dehydrogenase activity
Catalysis of the reaction: NADP+ + trans-1,2-dihydrobenzene-1,2-diol = NADPH + catechol.
Identifier: GO:0047115
Parent terms: is a oxidoreductase activity, acting on the CH-CH group of donors, NAD or NADP as acceptor
